ruffle assembly
Homo sapiens, miEAA, miRPathDB GO Biological process mature

microRNAs (10):
hsa-miR-133a-5p, hsa-miR-1343-5p, hsa-miR-138-5p, hsa-miR-3150a-3p, hsa-miR-342-5p, hsa-miR-4664-5p, hsa-miR-6755-3p, hsa-miR-6763-5p, hsa-miR-6825-5p, hsa-miR-939-5p
